Organism: Homo sapiens
Source: ChEA3 tissue library, fibroblast
Content: genes co-expressed with the factor in samples of this tissue

Co-expressed genes (300):
LCP2, DTX1, SLAMF8, GUCY1A1, XIRP1, TGFB3, NOD2, ENPEP, GBP5, XXBAC-BPG116M5.17, UBD, MARK2P6, ZIC5, XXBAC-BPG181B23.6, CXCL9, GARIN4, ATF3, FOSB, SPARCL1, OR2I1, HLA-DRB4, MMP7, AFAP1L2, PTGDR, RNASE7,
CCR5, MYF5, PI15, NRARP, SPRR2C, TEX101, SERPING1, CCR1, STUM, ZFHX3, PAGE4, LAMP5, SNX10, IRF8, GOLM1, FAT2, DSG4, RP11-44N21.2, AC074338.5, C11orf96, RP11-351O1.3, RNF148, CHST15, AC103563.2, TBATA,
TNFRSF21, FOXO1, REPS2, RNF144A, TNFSF11, ZNF423, POU2AF2, GRM8, CPXM1, EPSTI1, FXYD6, C4A, NDUFB9P3, GJB6, CD74, FMO1, TOMM20P2, KRT16P6, TPPP3, TNFSF10, COL23A1, CD1C, GGT5, HCAR2, SH2D2A,
CALML3, PER1, AC000374.1, SUPT4H1P1, OBP2A, PDPN, EDN3, LAD1, ANO1, NCF4, SPRR1A, LEF1, TNFAIP3, CST1, TDO2, SFRP2, BMP8B, MMP9, IDO1, FMOD, HSPA6, DSC2, COL10A1, CYSLTR2, KCNK16,
LGALS9, HSD11B2, SPRR4, COX6CP17, BARX1, FZD10, PELI1, TYMP, HLA-F, STON2, PTPRE, OLFML2B, HEYL, IGHVIV-44-1, KIAA0040, CDH16, DBX2, TC2N, CADPS2, MMP11, TNN, FCGR3A, GBP2, FGD5, RP11-58O3.1,
C4B, RP11-777B9.5, NTAN1P3, RP5-1166A24.1, PTPN6, HOXC12, LAMC2, LAMB3, BST2, AXIN2, KIAA1217, SFN, COX4I2, NFATC2, NKD1, KRTAP21-4P, EGLN3, KDF1, DLL1, GZMB, BMP8A, IFNK, PAX7, NKD2, CRABP1,
RASD1, CXXC4, GUCY1B1, PTPRD, SETP17, ESRP1, CBLC, COL6A5, JPH1, RCC2, PMM2P1, TSPAN7, CX3CL1, UNC5C, DSG2, GSC, TP63, LGI4, YBX3, CXCL11, JUN, GNA15, IGHV3-21, RP11-323C15.1, HSPA1A,
CALB1, SPRR2D, HSPA7, GPM6B, MYCN, VANGL2, IGLON5, PFKFB3, PLXDC1, SLC24A2, EGR3, PRF1, LAMA3, RP5-1128N12.2, MAP7, ST14, CST7, GEM, IL10RA, RP11-466H18.1, ITGB6, RP3-465N24.5, TTLL5, PLBD1, CKMT1A,
CXCR3, CRIPTO, F11R, CDH3, SORL1, MRC1, KLK13, RP11-83M16.4, IGKV1OR22-1, KRT16P4, DCLK3, NECTIN1, SPRR2A, TSPAN11, TRAV5, ZNF532, DSC3, L1TD1, FEZF2, CD86, CKMT1B, POU3F3, ADAMTS4, CRIP3, SPRR1B,
MAL2, AVPR1A, DUSP16, CASKP1, CAMKV, TPBGL, ALPL, NR4A3, SORBS1, TAF4B, GRIP1, COL6A6, PLCH1, CMTM8, JARID2, IQGAP2, KIF18BP1, SMARCC1, SBK1, IGLV3-25, AP1M2, WFDC5, GRP, RP3-358H7.1, SPINT1,
CGNL1, C13orf42, LIN28B, ARRDC2, FGFR2, AIF1L, GLDC, NMRK2, HOOK1, PMEPA1, PTBP3, NASP, PNRC1, RP3-393E18.3, EPCAM, BHLHE40, IRF6, SEPHS1, SYT6, APOL1, IGLV2-11, PROK2, CSRNP1, EGFL6, CTD-2537I9.19,
PHC1, AEBP1, NOTCH3, GALNT17, PCDH19, CTSV, RBPMS2, AFDN, NUDT10, TUBB2B, CST5, GRIK5, MRPL22P1, CCND2, SP8, NOTCH1, KCNQ2, KDM6B, GRAMD1A, ARHGAP42, CDK18, TRIM24, TNS4, VRTN, CD3D

Transcription factor: HEY2 (hes related family bHLH transcription factor with YRPW motif 2)
